Matricaria chamomilla var. recutita: curated Gene Ontology annotations
Source: UniProt-GOA
Evidence codes: EXP inferred from experiment

(E)-beta-ocimene synthase activity (molecular function, GO:0034768)
- I6RE61 ((E)-beta-ocimene synthase, chloroplastic): enables, EXP PMID:22682202
